Set: H3K4me3 GM06990 hg19
Species: Homo sapiens
Database: Enrichr library ENCODE Histone Modifications 2015
Set type: genes marked by a histone modification in a cell type, from ChIP-seq
Resource: http://genome.ucsc.edu/ENCODE/downloads.html

Genes (1852):
MED11, ONECUT1, LOC387723, SMAD3, LOC100288069, NAGLU, CUL1, ACOT7, SLC71A2, RPS19, CEP41, ARL6, IFI44, SNORD74, PLEKHB2, RNPS1, HEXIM1, TMEM8B, ST13, MAT2A, SNORD30, PAK6-AS1, TMEM11, TRIB3, PSMA3-AS1,
SRRM2, GGH, LOC100287559, GORASP1, GLIPR1L1, NUP153, MYH7B, PTPN12, DENND2B, ZNF197, UBE2S, SPACA5, CREM, KCNH1, AOX1, ESPL1, LAG3, LOC643542, CRACR2B, RAB18, SNORA14B, DCAF6, COMMD3-BMI1, MAPK7, SLF2,
P4HTM, KIRREL2, CHD3, SQSTM1, DNAH11, LOC646762, LOC284648, CYB561D2, RNF40, DTX4, PTPRG, PGAM1, TIMM17B, CACNB4, EVC, ALDOC, FDXACB1, FASTKD2, MADD, NUCB2, ZNF629, RGS2, CAPS2, ACY3, TMEM185B,
LOC100286793, POLI, SLC35G2, HIGD2A, KCNMB4, TMTC4, AAK1, LOC100505622, TCF7L2, NSUN5P1, ADAP2, TIMM8A, CT62, SEC23B, EPS8, ZMYND12, TBX6, SNORD54, MIR320A, LOC100129387, MYO5C, MYD88, HERC1, CAST, RHOC,
TOE1, LOC100134368, TTC23L, MAPKAPK5-AS1, BCL2L1, MED19, MX1, LOC643339, MIR4754, GCLC, AP5S1, PRPF38B, PDIK1L, KIAA0040, MPC2, CITED4, ENDOG, POC1A, BCL10, EGLN3, EXOSC8, ELF4, CYB5R2, ZNF274, RASA4,
DPY19L3, RPS10, FUZ, PRXL2B, ZNF711, LOC100270746, STX7, TNFRSF11B, ZDBF2, SHPRH, ZNF41, CCR4, SCAMP4, FAM174C, NUAK2, LHX1, RPP40, AUTS2, CACNB3, ZNF740, KDM4C, TRIR, MIR638, HIPK1, GSDMD,
GPR25, LOC344967, TNFRSF14, MTX1, CORO7-PAM16, LOC100507421, STK11IP, MESP1, SCAND2P, LOC285074, KASH5, PLEKHH2, DNAAF19, LRP11, BAG4, COPG2, ARHGAP21, MEGF9, H2BC26, CLN5, VWA1, ANKRD24, HEXD, PPP1R12A, KBTBD3,
MDH1B, MIR1248, CYP1B1, MYRIP, STAP2, PCDHGB2, FABP5P3, C1RL, LOC100506409, TPRA1, GPR107, LHX9, UBLCP1, RSPH3, ADM, SPN, TOMM7, FBXW8, CNOT2, FAM53C, OCEL1, ZNF69, TBC1D10B, STPG2, IL12RB1,
KIAA1958, SHFL, MIR4784, CAPN1, RIBC2, LAGE3, CATSPERE, GATM, FBXW11, MIR330, DDO, DSTN, CDKN1C, PIP5KL1, CBX3, SANBR, KDM8, RPRD2, LRRC73, METTL18, SNHG4, DDIT4L, UNC45A, ZNF491, SLC24A3,
PIR, G6PD, LOC92249, TCP11L1, UBAC2, DHRS4L2, RPL23AP7, TRIM47, UBE2B, CNR2, YIPF6, LOC648809, LOC100129250, KCTD3, PCDHGA10, MIR3661, F2RL1, PPP3R1, LOC100133315, ANKRD63, CRTC3, RNU11, MROH8, MIR3184, NOPCHAP1,
CR1, MAP3K1, BCR, ARSD, RNF38, UBR3, EXOSC6, LMNB1, LOC100506686, PKIG, LINC00472, RGS6, DIS3L, GABPB2, LOC100506930, SP1, MGST3, PRR29, ALKBH5, RABL2A, ZFP1, YPEL2, SPAG7, YJU2, PAXBP1-AS1,
MAPK6, CRY2, RIMS3, CORO1A, CCDC22, PIGG, H6PD, SLC35D1, ZRANB3, AS3MT, PRPF31, MXI1, PLCD1, MIR3656, SLC38A1, SLC33A2, GSTP1, LOC441009, KCNN2, CIP2A, DIP2C, LYSMD2, SNORD1B, HIBCH, TVP23C-CDRT4,
SUPT3H, SLC12A5, TOB1, RCN3, TEKT2, NOS1AP, SAC3D1, ZNF76, ATP12A, XK, SIX3, SOX7, TMEM192, KPNA3, COMMD3, LINC02389, CHD2, ELP6, TTLL7, NCAM1, AMMECR1L, ZNF446, ZNF335, AARD, ZBED8,
FDX1, ZNF510, ARL6IP6, SV2C, PLEKHG2, SAMD4A, CKS2, UPP1, MARCHF8, ERVK13-1, SS18L1, CNKSR3, BCAP29, MICOS13, SCAMP2, CTNNA1, PCBD2, CFAP61, PACS2, CATSPER2P1, ABHD14A, STXBP5, WHAMM, DGKD, MARCHF9,
YWHAH-AS1, LOC389765, C17orf107, EED, C1QTNF1, CCDC61, PCBD1, ARPC4, ZNF658, CNOT9, PRNP, BMP3, PTBP2, SLC41A1, SCP2, ADSS1, RCOR2, WNT3, RPRD1A, RPAP2, NIPSNAP1, CASK, LOC220729, ARHGEF17, MED16,
DSG2, SLC6A4, S100A6, AKIRIN2-AS1, UNC13B, ANKLE1, ATXN10, MIR564, A1BG, PMS1, TAF4, MIR17HG, TAF1B, INTS9, LOC100131347, CALM2, LOC400891, SEC24B, ZFAT, BATF3, NCR3LG1, SH2B1, ANKRD20A5P, FAM185A, CABYR,
F11R, LGALSL, SGCB, RABEP2, RNF6, CLPB, MIR3678, ZNF518A, FANCE, MIR17, PACSIN2, CMAHP, UPF3A, LOC728743, SOX13, COPS8, H2AC16, HSPA1L, DZIP1, VDAC2, LSM5, MIR191, FAM161B, IKBKE, ANKRD18A,
MEAF6, HAR1B, RNF207, PPP1R37, ZSCAN21, ZC3H18, PAF1, TMEM91, LOC388588, BTBD9, ISM2, FLJ43390, SPATS2, MRPS12, LOC100507589, TPD52, TRIM62, LAPTM4B, NOP53, MTMR2, POU3F2, MN1, TTC32, TRIM5, TIPARP,
SACK1H, CCL4, CDKN2B-AS1, LDB1, SMAD2, HIC1, FBN2, FAM89B, LYPD5, RDH10, PPP6R1, ZBTB45, P2RX5, ZBTB6, BICD1, UBE2Q2, SORT1, P2RY2, ABCB10, THAP7-AS1, UBN1, SEC22C, THAP8, MAP3K4, STK25,
HOOK1, ZNF114, SPCS1, PPIL6, ZCCHC2, EWSR1, MAPRE2, OR2L13, CCDC102A, CIBAR1-DT, ANO5, ULBP2, ADO, SV2A, ZC2HC1C, GPR37, OSGIN1, HACD1, FAIM, LOC100506428, BMP8B, DTWD2, ACBD7, CMTM7, DLGAP1,
TNFSF13, UBN2, TBC1D9B, CHRNA5, WARS2, TRAFD1, LIX1L, CRB3, FZD8, RASA2, SPHK1, ID1, ARHGEF11, SMAGP, LOC641518, CERCAM, FIS1, CLUHP3, NMB, RAB21, MNT, EPHB1, ARPP19, NR2C2, PCDHGB1,
NEDD4, EPB41L4A-AS1, RTN1, STIM1, KCTD20, KNL1, MYOF, IGBP1, ITGB3BP, GALNT6, MON1B, TONSL, RAPGEF5, EFNB2, ARPC4-TTLL3, CEP97, ARHGAP17, PARD6B, CHRDL1, TVP23C, JADE1, SLC2A1, LOC729234, AVL9, CTDSP1,
PPP1R3G, ALDH16A1, MTHFS, BPTF, RNF103-CHMP3, MAPT, NRP2, SP3, KIF9, PANK2, TMCC3, PEX11B, ZSWIM4, LIG3, ECHDC1, AP5B1, EPM2A, ACOX1, BACH2, TM2D1, PES1, SERF2, TBCK, P2RX5-TAX1BP3, DORIP1,
ISY1-RAB43, EIF5A, HTRA2, RPL15, SNRPG, PCED1B, PM20D1, TUBGCP2, KLC4, NUDT5, LRCH3, OCRL, IL17D, BOLA1, NUDT19, ADIPOR1, COQ10A, PLEKHA2, ABHD17C, RALGPS1, BHLHE22, NUP62, MCM7, SUPT16H, GNG5,
SNORA64, MATCAP2, MIR4638, LAPTM4A, SYNM, AKAP8, UNK, GTF2A1, PAGR1, CEP63, FEM1B, UBTD1, HTT, ERAP1, ARHGAP12, PEF1, SNORD17, EIF2B5, JADE2, RABEPK, SNORD75, RPL23AP82, FBXO9, ZNF133, BMP8A,
TENT4B, CPEB1, SLC2A13, SNORA84, RALGAPA1, CERT1, METTL23, SLC35F2, LOC100132352, CLIP3, S100A13, PDCD10, SPRED1, LINC02909, PRMT2IP, ALS2, ZNF782, LYRM2, NIPAL4, RNF144B, PDE7A, FBXO16, POLR2M, PTPN21, KCND2,
TMEM164, SLC6A6, C2CD5, NICOL1, MMS19, CEPT1, GPR176, SOWAHD, GSC, ING5, EIF4ENIF1, OXCT1, ZNF286A, MIR1470, RASA1, ULBP1, ZNF200, ZNF784, ZNF574, LIMD1, PDK2, MRTO4, POLG, MIGA2, LOC286190,
DHDH, FLJ90757, LOC100130275, TRPA1, CLN6, DECR1, SOX2, PPP2R3C, MYO1D, LBH, ATP2B4, DIPK2A, IAH1, SMYD2, RILPL1, SNORA10, MIR3189, ANKFY1, NEUROD1, PBX4, IL15RA, KAZALD1, SH3BGRL3, LENG1, IRAG2,
TXLNB, IMMT, DOCK8, UAP1L1, RASSF4, RPL27A, SH3GLB1, TSPYL3, CCL22, ANKRD27, CCSER2, ICOSLG, NDUFAF3, NFIA, TMEM14C, ACTL6A, NDUFA11, PDXDC2P, ZFX, GARIN5A, CDYL2, PPP2CB, LOC401463, TMEM234, ANGPTL6,
TTC9, LOC100507217, LOC100289361, CHURC1-FNTB, CXXC4, CCDC28A, PEAK1, ELOVL5, MIR4683, TRIM25, GCLM, ADAM11, USP3, C1RL-AS1, GLYCTK, CNNM3, FSD1L, LOC220906, ZNF777, EIF4A2, SNORD27, PAXIP1, INTS13, CAMK1, MBNL3,
MAP2K7, NAF1, ABHD6, SRSF6, SPTSSA, NAP1L4, INPP5E, ULK1, SERHL, DENND10P1, TMEM201, KCNQ1OT1, ZP3, VPS13B, ZNF641, SMIM13, ZNF347, EMC1, NIPAL2, RHOV, TRAF3IP2, LRBA, VTI1B, LINC02913, LOC338799,
ZDHHC21, PLOD3, ANKRD13A, CDC123, SYNGR1, SF3B4, LOC100289178, LOC283089, HPDL, RUSC1-AS1, SLC25A38, ARID5B, SLC6A20, PTPN13, LOC100505854, SSH2, DCAF17, AGFG1, GBA1, RAVER2, LOC729156, CDC14B, LOC202181, DHFR2, ZNF688,
LOC338739, ZNF414, CEMIP, LINC01138, FZD2, CFAP77, RNU4ATAC, WBP1, SYT9, GABARAPL1, HIPK3, UBE2V2, SGSM3, ZFC3H1, C19orf12, LOC100379224, RNF138P1, METTL5, CCDC6, ABHD14A-ACY1, MBD3, TMEM42, SNX25, TMEM109, ABI3,
CFAP299, ATP8B3, HTR7, ITGA2, CHURC1, CCNJ, GPR150, TEKT4P2, PTGES2, HMGA2, ARHGAP20, AGK, GNL3, SIAH2, SRGAP3, METTL8, GTF2H2C, LOC100507462, HSD52, APOBR, SETMAR, CD44, DGKH, PMS2P1, DUT,
TBC1D32, CENPT, EPAS1, PCDHB9, QDPR, MYEF2, CCDC186, EIF4G3, EOMES, LOC100130950, ZNF843, H1-0, ZNF608, LRRC46, SNX21, SMS, IRAK3, NRM, ATP10D, APEH, FIRRM, SGK3, EFCAB7, XXYLT1, LOC386758,
PROSER2, ANKRD45, DGKG, ANKS1B, ZNF787, PHF8, CR1L, SETD9, TADA3, GPR19, JOSD1, OGFR, CAGE1, NEURL3, SNORA3A, PPP1R3E, HECTD4, SNORD18A, MIRLET7I, RANBP1, MAIP1, RAB3IP, TLX2, TSPYL1, ADD1,
ISY1, NT5M, ZNF428, GPER1, LYPD6B, COXFA4L3, TNS2, BAK1, RIBC1, SOWAHA, AMOTL2, BEX4, TNRC18, BACE2, LNPEP, ZFAND2B, RRP7BP, SMC3, FST, XKRX, SLC5A3, DDX1, YY1AP1, DNAJC3, CDC25A,
TMEM221, CDON, LOC400752, YWHAQ, MYH11, LOC645513, RFC4, TTF1, SFRP4, BMP1, ELP1, COL4A3, FBXL19, HTR6, FBXO11, CHCHD6, CLPSL2, ZFAND3, GLIDR, ARHGAP5-AS1, CD164, TXNL4B, SNORA81, FAM219B, ZNHIT1,
DHRS4L1, VLDLR, LOC100630918, AK4, SNAI1, ZNF284, RNF146, C3orf80, TP53INP2, CHMP4C, GLMP, BOD1L1, ADCK1, ZNF660, NRG4, PCDHGB3, DNAJC28, APOM, TERF1, NAALAD2, LENG9, H3C11, LINC00494, PLPP1, PATJ,
KCTD21, EFNA4, SNORA50C, TVP23B, NSUN7, ANXA3, PYGO2, HOXA7, ZNRF2P1, RNF19B, HLA-L, PAICS, RANBP9, PIGS, PLEKHM1P1, ACTL10, SGPP2, CFAP68, EFHD1, GALNT11, LOC100302650, ZFHX4, EIF4E1B, SMARCA2, RYBP,
MIR3621, TIMM9, ZNF837, GRM8, CAVIN3, STON1-GTF2A1L, TRIM28, CDKN1A, MIR3714, LACC1, SNORA48, PFN2, AMDHD2, GDPD5, ZNF165, B9D2, PITPNC1, IDH2, HUWE1, CASP6, TUBA1C, ZNF22-AS1, STX8, TAF6, ABHD1,
DPP4, RASL11B, ZNF697, TMEM168, DARS1, CCDC181, TUT4, SAMD14, SDC1, SMURF2, ACVR2A, CASKIN2, EYA2, PCDHGA1, SNORD55, UBXN11, FAM117B, EFCAB10, CDK2AP2, SHROOM1, NPHP1, MOB2, TTC21A, DTX3L, TRAF5,
ENO1-AS1, CORO7, RAD21-AS1, LRRC8C-DT, NFU1, APBB1, PIGO, MIXL1, CCSAP, CORO1B, HMG20A, ENOX1, KLHL18, CDH2, H2BC6, LOC439994, ZNF771, PNPLA4, MLST8, IL17RB, NT5C3A, GAB2, FAHD2A, FOSB, AP1G1,
IDI1, NPC1, MIR9-2, PTP4A1, ZKSCAN5, CACNA1G, LSM1, CCDC90B, LRFN4, GLDC, TNFRSF10A-DT, IDE, THEM4, MATR3, FRMD5, TMEM63A, CRAMP1, DLGAP1-AS1, FRG1BP, ZNF827, BAZ1B, SNORD12, PELO, MIR4469, AGPAT5,
LRRC42, LOC389247, FGF2, ITSN1, MBNL1-AS1, LOC100129845, LHX4, SHARPIN, SPEN-AS1, DNAAF11, NEK6, UBXN2A, PTPN11, LOC100507557, ZNF628, CENPS-CORT, ZMYM6, LOC100287944, SNORD43, FYTTD1, ADAT3, LOC100288974, EEF1AKMT3, SIX4, STUB1,
NXN, PPIL1, PKN3, NCAPD2, VAMP4, IL17RD, MAP1LC3B2, RBM20, NDUFAF1, HSD17B7, TMC6, C11orf71, PBRM1, RAMP2, PLS1, ZBTB3, NFE2L3, TEN1-CDK3, PIEZO1, PIP4K2B, SCARNA2, MAST2, UBR5, PROS1, CFAP298,
COQ6, TTC31, YTHDF2, ARB2BP, NBPF1, NONO, ABCB8, H4C9, ZNF625-ZNF20, LPP, MIR933, CCDC138, ZYG11A, LAMP5, BAIAP2, KHDRBS1, FAS-AS1, TLK2, CHORDC1, ECI1, ATP6V1B2, TEAD3, NEK8, SLC4A1AP, LOC728554,
EHMT1, MATCAP1, GTF2H2C_2, CLSPN, MIR574, LOC100128292, KIAA0586, EMX1, COQ2, LOC100240735, UGT8, ZNF582, CIDECP1, RUFY1, MIR212, GRHL1, MRPL45, TRPC1, LOC595101, C20orf96, SPATA24, C5orf24, KAT2B, ZBTB44, ANTKMT,
ADGRG6, L3MBTL4, MRI1, KIF9-AS1, PLXNC1, MIR3613, TASOR, EFNA1, MAP2, SLC35E2B, DUSP19, GTF3C6, CIMIP5, FMO4, TSGA10, SNORA44, CMKLR1, PALS2, DPY19L1, RTKN2, CHN1, KRIT1, MIR3665, BIN1, IRS1,
TTC19, ELOVL6, TLR5, HECW2, POLR2J, KRT18, ENO4, NAA38, WASH2P, CDK11B, NPR3, DSP, SLC71A1, CCDC157, TOPORS, RAB43, PPP1R9B, SYTL3, PDLIM7, GLUL, NECTIN2, PDLIM2, FOXO4, PELP1, LOC340544,
CITED1, ADM2, ATP23, SIGLEC5, CREB3L1, PTMA, DMAC2L, RAET1K, TMEM138, OTUD5, DNAJC13, TRMU, CTSA, FAN1, TSEN34, SLFN12L, EIF3L, TUBB4B, LOC643733, CPS1, MKS1, CCNT1, SNRPD3, STK11, ZNF587,
SNRPC, PITX3, MATN3, SETD7, CDK5R1, GNG8, CPED1, DNAH8, APAF1, DACH2, ARHGAP11A, CERS2, LINC00526, MIR3124, SNORA80B, PNPLA7, WDR11, NICN1, LOC100131234, H2BC15, CYB5D1, LOC283050, ABLIM3, GUSBP1, MTUS1,
ZNF562, MAP3K6, SELENOH, ASXL1, JTB, GATD1, PDE8A, SNORD95, LOC375190, ARFGEF1, KYNU, TBCD, GPN1, LOC150381, RBKS, RAB12, PNPLA3, DUSP15, SLK, FYN, H2BC18, GBE1, SRP54, TRAPPC4, MAPKAPK3,
ANKIB1, WDR26, CUL2, PICK1, MASTL, CCDC59, SNORD4A, CDK11A, CLDN1, LOC100131434, G3BP1, OTUD1, ANKS1A, GFRA3, LOC643037, SWSAP1, ENKD1, CCDC142, ZNF16, CCZ1, SOX12, LOC283194, TENT5A, SEMA4A, REV1,
RASGEF1B, THOC6, KIF24, EME1, PXDC1, PJVK, COL4A4, TNRC6B, CTDSPL2, CPEB2, TAF5L, RCAN1, SUGT1P1, GPR137, PTGFRN, TRAF3IP2-AS1, TTLL9, NAP1L1, ADAM23, DNAH7, CHDH, MYNN, BAHD1, SUZ12, GALNT3,
ARID1A, RIOK3, QKI, TGOLN2, PANK4, MRPL48, CYP46A1, SLC15A3, B9D1, C11orf91, PRKAR1B, PSMD13, KCNN4, KDM4A, LOC100506649, SMIM7, OTULIN, ASXL3, PHLPP1, ORAI1, LOC728392, RAB40C, SVBP, SCYL2, HSD17B7P2,
KLF16, RAPGEF3, CEP250, MFSD1, LOC100130451, ST8SIA5, FUT7, SLAIN1, SESTD1, CACNA1E, KAT6B, PSMB8, TOR1AIP1, CPSF3, PIGB, DENND2D, ZFP82, ZNF570, SEC11A, LOC100499177, RESF1, FZD6, TMEM123, ARHGEF12, EID3,
ZHX1-C8orf76, MEX3B, BYSL, ZNF717, AMACR, TNRC6A, PGBD2, CTDNEP1, LOC100288432, MMRN1, ZFP69, CTNS, ZNF22, FIBCD1, CDCA2, SMAD4, LOC100128338, MIR423, NPY1R, PCSK5, MOB4, PCYOX1, MDGA1, LOC284408, EOGT,
EPC2, HTT-AS, DOT1L, NUDT8, CENPS, ZCWPW1, FGFR4, CECR7, HEXB, RTN4IP1, OTX1, HNRNPLL, MRPL28, KLHL35, NOL4L, KAT6A, THAP6, CXXC1, FAM168B, MLF2, SNORA9, ATG12, PAIP1, GPX7, ZNF2,
SNORA78, MTARC2, PRPS2, SAMD9L, ZDHHC14, ZFYVE28, PTGR3, PTS, LOC100288198, EIF3F, MIR18A, APOLD1, LNP1, SYN1, CRY1, SPTBN1, BRF1, LOC285484, LOC100134713, LOC283335, LRRC37A3, PLOD2, GSTA4, NFE2L2, KCNAB2,
BMPR2, LOC402160, RPS10-NUDT3, HLA-DRB5, SPIN1, CXCR4, TESPA1, GTF2H1, LOC440600, DNAJC7, ACP2, NTN4, PTGER4, LSM11, GNB4, HIPK2, CSAD, ZNF155, SCYL3, PDAP1, LOC339874, PADI2, HDHD5-AS1, SNORD16, JUP,
LOC100131193, ID3, HEXIM2, NCKIPSD, RIMS1, ZNF252P-AS1, FRAS1, PLAAT4, IKZF1, TSR1, CFAP20DC, LOC440434, INGX, KIF5A, MACROD1, RBP7, SNTB2, ZNF354C, CAMSAP1, SNORD80, LIPG, LINC00240, CENPBD1P, TXLNA, NUP160,
TRAPPC13, PMS2P5, ADGRV1, ARHGAP31, ST3GAL1, ANKMY1, MRPS28, CRYZ, EDA, IVD, RTL6, NPRL2, ZNF33A, RAB3C, SLC18B1, TP53INP1, STKLD1, TRMT10A, GPN3, TLCD4-RWDD3, ZBTB20, ZNF391, P2RY12, IFT80, SNRPD2,
SNORD25, TMEM64, USP25, CLEC17A, PLSCR3, MGC16275, DNAAF2, RTL5, MAPDA, CPOX, DIRAS2, MCMBP, ELAPOR1, GLT8D1, STX3, PTGS1, WBP4, RAB33B, SNORA63, NIPSNAP3A, PAX5, ING1, UBE3C, SNX5, RNF135,
ACIN1, MYCBP2, FRMPD1, MIR1292, DDX39B, GCNT2, BCL2, IDNK, RPGR, TRPC3, RAB42, CNN2, ZNF286B, PCDHGB7, DNAJC16, PLSCR4, MB21D2, PWWP2B, MLXIP, ZNF625, ADGRA2, STK3, BEND3, NEXMIF, LOC440700,
FANK1, CYS1, H2AC20, SLC25A14, KPTN, ALG14, LOC100505678, AMER2, ATF7IP, LOC441461, CTNNAL1, SPATA32, NPL, LRRCC1, BAMBI, CFAP184, ZFAND1, TOMM70, LNX1, KIAA0319, LOC100302401, SIAH1, KIF1B, WASHC2EP, LARP1B,
FN1, ZNF747, DCHS2, POM121, CLDN23, SMO, SNORA13, ATG9A, H3C8, DNAAF9, MYB, MIR21, GPATCH3, TIMM13, TARBP1, RUBCNL, CCDC149, PEAK3, SAP30, ARHGAP11B, UMODL1, NIPA1, ENOSF1, ERCC6L, ZNF319,
CASP9, SLC71A3P, MTMR9, ROGDI, FAABTP, DISP3, FMNL2, CARD8-AS1, KLRG2, FHAD1, SVIL, FUT2BP, TBC1D14, CHSY1, NELFCD, PRTFDC1, EFHC2, CCDC117, HTR7P1, BRPF3, LATS1, CNNM2, MAP4, ZBBX, LAMC1,
ARMC5, JHY, DLD, CHMP4A, STYK1, GALNS, RBMS1, HOXB4, LRRC34, ZNF682, AP3B2, ITGAV, PXK, COL6A4P1, PTPMT1, EXOC2, HMGN4, DEPDC7, BACE1, ELL3, RBP1, TEN1, RO60, MIR623, MIR760,
WWTR1-AS1, UBTF, GEMIN8P4, SNORD36B, BID, ARG2, DCPS, GPATCH1, TRMT5, ZNF876P, LOC100130581, LOC643837, MIR4462, PACSIN1, TIGD6, TBC1D1, PILRB, C1orf35, TOR4A, DBIL5P, TPRN, MRPL27, MEIG1, HOMER1, MOGS,
BST1, POU2AF3, HEATR6, RAB2B, SNORA21, LOC728855, HEYL, ARHGEF26-AS1, ZNF440, LYRM4, RBMS2, MRRF, NTPCR, PCGF1, VWC2, ABCE1, MGRN1, ENTPD8, MFGE8, GNB2, GON4L, EIF1AX, SYS1-DBNDD2, MBLAC1, FGFR1,
PLAA, CENPO, LMF1, LOC100505715, NUDCD2, PLLP, DYNC1I1, QPRT, SLC2A4, CACYBP, JOSD2, SACS, TTC39C, AMDHD1, DSE, SHOC2, ANKRD44, ARL6IP4, ATRAID, FSIP1, SNORD78, CA11, KCNJ2, SUMO3, RBPMS2,
SCCPDH, H4C1, LINC-PINT, MIR3651, RUNDC3B, FRAT2, BMS1, PPP2R1B, GGT7, PGM5P2, ZBTB37, LOC338651, CEACAM21, SNORA71D, TMEM53, ZFPL1, EPHX4, SPRED2, NEMP2, SNORD68, ENO1, SNORD60, TMEM165, FBXO25, ANAPC15,
TMTC2, FMC1, DCLRE1A, DNAH10, NIPAL1, CCNC, ARIH2OS, TCAF1, CBX3P2, PIGV, REL-DT, ORC4, PSMB2, PPIC, LAP3, PUF60, ICAM1, EML5, ZNF322, ZMYM4, ABCG4, TXNRD3, DCXR, DDX3X, KIAA1586,
KCNH4, ZSWIM6
